ML086 Analog
Homo sapiens, Probes & Drugs

Targets (16):
- ALDH1A1 (aldehyde dehydrogenase 1 family member A1): biochemical pActivity 6.65
- ALDOA (aldolase, fructose-bisphosphate A): biochemical pActivity 4.65
- APOBEC3G (apolipoprotein B mRNA editing enzyme catalytic subunit 3G): biochemical pActivity 5.04
- FBXO3 (F-box protein 3): biochemical pActivity 4.72
- FFP: biochemical pActivity 5.8
- G6PD (glucose-6-phosphate dehydrogenase): biochemical pActivity 4.91
- KDM4E (lysine demethylase 4E): biochemical pActivity 5.45
- MAPT (microtubule associated protein tau): biochemical pActivity 5.42
- MPI (mannose phosphate isomerase): biochemical pActivity 5.22
- PHOSPHO1 (phosphoethanolamine/phosphocholine phosphatase 1): biochemical pActivity 6.3
- PKM (pyruvate kinase M1/2): biochemical pActivity 5.55
- PMM2 (phosphomannomutase 2): biochemical pActivity 4.89
- RAB9A (RAB9A, member RAS oncogene family): biochemical pActivity 5.45
- RORC (RAR related orphan receptor C): biochemical pActivity 4.58
- TB10.70.5800: biochemical pActivity 5.12
- TGR: biochemical pActivity 4.5
